microRNA set: UUCUCUC
Species: Homo sapiens
Database: miEAA, miRBase Seed family mature

microRNAs (2):
- hsa-miR-4768-5p
- hsa-miR-6833-3p
